GO term: regulation of homophilic cell adhesion
Species: Danio rerio
Database: Gene Ontology annotations
Description: Any process that modulates the frequency, rate or extent of homophilic cell adhesion.
Identifier: GO:1903385
Parent terms: is a regulation of cell-cell adhesion
Regulates: regulates homophilic cell-cell adhesion
Aspect: biological process
Evidence codes: ISS sequence or structural similarity

Genes annotated directly (1):
- tenm3 (teneurin transmembrane protein 3): involved in, ISS
